# L-hydroxyproline transmembrane transporter activity

Organism: Rattus norvegicus
Source: Gene Ontology annotations
Aspect: molecular function
Evidence codes: ISO sequence orthology

Enables the transfer of L-hydroxyproline from one side of a membrane to the other.

Genes annotated directly (1):
- Slc1a4 (solute carrier family 1 member 4): enables, ISO

Identifier: GO:0034590
Parent terms: is a L-amino acid transmembrane transporter activity; is a modified amino acid transmembrane transporter activity
